Organism: Schizosaccharomyces pombe
Source: PomBase single-locus phenotype annotations

Genes whose perturbation gives this phenotype (1):
- tgs1 (RNA methyltransferase Tgs1): tgs1-G154D (amino_acid_mutation, Not assayed or wild type, quantitative PCR) PMID:42420319; tgs1delta (deletion, Enzyme assay data) PMID:17284461; tgs1delta (deletion, quantitative PCR) PMID:42420319

Phenotype: abolished 7-methylguanosine cap hypermethylation
A cellular process phenotype observed in the vegetative growth phase of the life cycle in which hypermethylation of the 7-(mono)methylguanosine (m(7)G) cap structure at the 2' position of the guanosine residue to form a 2,2,7-trimethylguanosine cap structure is abolished.
Identifier: FYPO:0001173
Synonyms: 2,2,7-trimethylguanosine cap formation abolished; 7-methylguanosine cap hypermethylation abolished; 7-methylguanosine cap hypermethylation abolished during vegetative growth; conversion of m(7)G to m(3)G abolished; TMG cap formation abolished
Parent terms: is a abolished RNA modification; is a abnormal 7-methylguanosine cap hypermethylation
